Organism: Caenorhabditis elegans
Source: GTRD 18.06
Method: at least one ChIP-seq meta-cluster of the factor in the promoter, -1000 to +100 bp from the transcription start site

Bound genes (16):
- T03F7.8 (ncRNA)
- pck-2 (Phosphoenolpyruvate carboxykinase)
- C51F7.3 (ncRNA)
- F44E5.5 (Heat shock protein 70)
- ZK265.10 (ncRNA)
- C51F7.4 (ncRNA)
- Y65B4BR.10 (ncRNA)
- sre-23 (Serpentine Receptor, class E (Epsilon))
- ZK994.t2 (tRNA-Lys)
- W03C9.9 (ncRNA)
- rpr-1 (ncRNA)
- T03F7.14 (ncRNA)
- F44E5.4 (Heat shock protein 70)
- xrn-2 (5'-3' exoribonuclease 2 homolog)
- wwp-1 (E3 ubiquitin-protein ligase wwp-1)
- ZK994.7 (ncRNA)

Factor: tbx-9 (T-box transcription factor tbx-9)
